microRNA set: GO0010884 positive regulation of lipid storage
Species: Mus musculus
Database: miEAA, miRWalk GO mature

microRNAs (1):
mmu-miR-122-5p
